Organism: Rattus norvegicus
Source: Rat Genome Database disease ontology annotations
Evidence codes: ISO sequence orthology

Genes annotated directly (1):
- Apoc2 (apolipoprotein C2): ISO from OMIM

Disease: familial apolipoprotein C-II deficiency
A familial chylomicronemia syndrome characterized by onset in adolescence or adulthood of hypertriglyceridemia and fasting chylomicronemia that has material basis in homozygous or compound heterozygous mutation in the APOC2 gene on chromosome 19q13.32.
Identifier: DOID:0111418
Synonyms: APOC2 deficiency; APOC2-RELATED DISORDER; Apolipoprotein C-II Deficiencies; Apolipoprotein C II Deficiency; familial APOC2 deficiency; familial apoC-II deficiency
Parent terms: is a autosomal recessive disease; is a familial chylomicronemia syndrome
